# GLMP (glycosylated lysosomal membrane protein)

Organism: Homo sapiens
Source: ChEA3 tissue library, fibroblast
Content: genes co-expressed with the factor in samples of this tissue

Co-expressed genes (300):
RTL8C, GPX4, PRDX5, CTSA, GRN, S100A6, NPC2, FCGRT, RNASEK, ORAI3, MPG, IGFBP6, OST4, YIPF3, PEPD, SMIM29, TSPO, S100A11, CST3, ATRAID, SHISA5, TMEM147, SLC67A1, CD9, CARD16,
S100A13, TMEM219, RABAC1, LGALS3, CYSTM1, EMP3, YIF1A, ARL2, MPV17, GSTP1, TMEM205, SH3BGRL3, CTSL, LAMTOR1, TPP1, GALNS, ETHE1, HIGD2A, ATP6V1F, AVPI1, NUDT14, PSMB1, GBA1, HSPB8, TMEM120A,
MYDGF, RTL8A, YIF1B, LAMTOR2, S100A16, APRT, CCDC51, TMEM179B, COPE, SLC25A1, AKR7A2, EDEM2, DDOST, SCPEP1, TEX264, DNPH1, DGCR6L, NDUFA13, PPIB, TMEM150A, S100A10, SHISA4, NOP10, OVCA2, NDUFB10,
CAVIN3, CD63, GSTO1, SCAMP3, AGTRAP, VAT1, PNKD, APOBEC3C, JOSD2, HEXA, NDUFB8, DAD1, GLB1, BLVRB, GAMT, SUMF1, MCOLN1, RRAGA, RHBDD2, SLC17A5, RNASET2, PIGT, ECM1, ANXA4, VPS28,
NDUFS8, TCN2, RAB34, LMAN2, UROD, LSM10, IFITM3, GUK1, LAMTOR4, WDR83OS, HEXB, SHARPIN, TMSB4X, FUCA1, DNAJC4, GPX1, NICOL1, SERINC2, BSCL2, SPR, MRPL55, BAD, VKORC1, CLTA, SLC35B2,
RHOC, ANXA5, EMC6, LAPTM4A, GNPDA1, NDUFB7, THAP8, ARPC1B, SSR4, SPG21, LDOC1, SPNS1, TRAPPC1, PORCN, PSMB10, ATP6V0D1, ARF5, COX4I1, CCDC74A, PLEKHF1, TAX1BP3, CD99, G6PC3, SCAND1, FXYD5,
CUTA, LLNLR-285B5.1, SELENOM, PRDX4, TM7SF2, UBE2L6, METTL26, FDPS, PHPT1, PRAF2, MIF, ISCU, CLIC1, NCSTN, WDR45, SDF2, STX10, MRPL36, NME3, FABP3, IDH3G, ACAA1, HSD17B14, COMMD7, FAM32A,
MRPS24, PEF1, COX6B1, HYAL2, TMEM141, KRTCAP2, TRAPPC6A, CIAO2B, CH507-9B2.3, DCTN3, HAGHL, PGLS, PPP1R14A, GSTK1, TRPT1, DPP7, WASHC3, CARD19, ZFYVE21, CSDC2, ERGIC3, ELOVL1, ST6GALNAC4, SIGIRR, MGST3,
COMT, BBLN, NDUFA8, CHMP6, SNRPD2, CUEDC2, PSMB3, CTNS, MRPL43, NAGK, SQSTM1, CLU, DPCD, TMED3, TMEM208, SCP2, FEZ1, NAPRT, PFDN5, MLF2, UBL5, NAAA, VMA22, TBCB, TMEM256-PLSCR3,
GPAA1, PSME1, TP53I3, SLC33A2, ZNF581, VAMP5, FAM174C, ATP6AP1, SUGCT, ELOF1, SLC61A1, ASAH1, MRPL34, UBL7, ITPA, ZDHHC12, SURF1, CYB561D2, RPS27, ATP6V0B, NME4, COPS7A, ATP5ME, PRDX1, SGSH,
PRSS23, TMEM35A, SFXN3, FUCA2, NDUFA11, HOXB6, CLMB, RPS15, UQCRC1, COX14, TMEM14C, SLC66A3, COPZ1, LY96, SIGMAR1, ATP6V1G1, PROCR, TMEM160, TMEM115, DPM2, DOLK, ZNF524, TBC1D2, TRADD, S100A3,
MICOS13, CRTAP, TPST1, AKR1A1, AGPAT2, NBDY, MYD88, DAP, TIMP1, COX8A, LAMTOR5, DYNLRB1, REXO2, TMEM198B, ECH1, NCBP2AS2, GABARAP, FLYWCH2, SLC25A39, MIEN1, SUMF2, ARMCX6, PSMB5, ROMO1, DDAH2
